Set: SNU1_STOMACH
Species: Homo sapiens
Database: Harmonizome dataset CCLE Cell Line Proteomics
Description: Stomach Adenocarcinoma cell line (Cancer Cell Line Encyclopedia)
Link: https://depmap.org/portal/cell_line/SNU1_STOMACH
Set type: cell line
Association: gene-cell line associations by differential expression of genes across cell lines
Measurement: protein expression by mass spectrometry

Genes (314):
TIMM50, PHLDB2, MRC2, SUFU, BEND3, VARS1, EBF4, IGFBP3, KRT4, LAMA3, DDX28, ITGA3, GLT8D1, ZDHHC5, VKORC1L1, CBFA2T3, TBC1D10A, RRM2B, MLXIP, POLR1E, TIMM22, POGLUT3, FANCA, STK11IP, ATP8B1,
SCN11A, PET100, CARMIL1, FBXO2, SNX33, TSPAN14, S100A16, ABCC2, CHAMP1, GALNT1, SLC41A3, EPHA5, MBOAT1, TINF2, CBR3, WRAP53, RNASEH2C, OSBPL5, RRBP1, HLA-DRB1, SGCE, COG6, CALU, HGH1, PRPH,
CEP72, TXN, ASH1L, PEX7, RAB19, ITIH4, AFG2A, EHBP1, MACF1, EIF2B5, MYLK, LY6D, RBM12B, NEU1, NDUFAF3, HDHD3, LRPPRC, FIS1, HYPK, EPS8L1, TMEM62, RPS6KB2, KIDINS220, PALM, SGO2,
TBCEL, TMEM184B, GIGYF2, GNB2, XPOT, ERICH1, HSCB, SPRR1B, TMEM51, UQCRC2, ZNF48, TNS2, PAIP2, GPN3, OTUD6B, TRPM4, AGPS, CYB5A, FCHSD2, PDE12, ACTN1, TUBB2A, MRPL57, CHCHD3, TSPYL5,
RPUSD4, HECTD4, ENTPD4, USP7, FAM32A, EIF5B, ATP2B4, LPCAT1, CCDC59, ANTXR2, STX8, ANKH, FBXO11, IDS, ERI3, TPPP, EIF2S3, HERC4, SLC39A10, MICALL2, ARHGAP4, MXRA8, PPP2CB, TMED9, TNFAIP8,
KDM1A, LGALS3BP, SUDS3, FSAF1, DPF2, BICD1, MLYCD, METTL14, SZT2, ELF3, GPCPD1, CEP78, PPT2, SRCIN1, TRPS1, CLSTN3, COG3, NOL10, MIMS1, SPG21, HMGCS2, MAPRE1, NRBP1, DNAJC13, TRIP12,
KNSTRN, STRIP1, ADAT1, APEX1, PSRC1, SASH3, RHBDF2, INPP5K, ARB2A, NOB1, FEN1, CDC42, TCEAL5, PBX1, HACL1, OPA3, TIMCC, PTEN, FNDC3B, DEFA6, DLD, FNDC3A, LGALSL, UBLCP1, PPA1,
SND1, PRKAB1, MRPS6, PCYOX1, ATP6V1E1, FAM120A, AKAP13, CCDC134, CCNB2, POLR2A, DSC2, LRRC1, CD276, SORBS1, PPP6R3, BTN3A2, RRP36, SLC38A12, SPIN4, ZMYND8, PICK1, CENPF, NXT2, CPLX2, SEPTIN11,
POLR2B, POLR3GL, ZNF771, AGA, WDR73, CSRP3, TYR, UAP1L1, CYBC1, SUMF2, INTS13, PCOLCE, KPNB1, CPSF7, ATP9A, L3MBTL3, SVIL, HYCC2, BZW1, BSPRY, OSBPL8, STXBP3, TGOLN2, MAPK9, MRS2,
CCDC90B, NARS2, CENPH, SNRPA, CENPI, PIP4K2B, MSH6, LTBP2, PSMA3, GNB1, RDX, LRRFIP1, FBXO6, CSN1S1, PM20D2, MAP2, PFDN1, GSTK1, AFG1L, USP39, MAGED2, FGFR2, DDX42, FERRY3, TNFRSF1A,
UGGT1, NHSL3, RNF149, RAVER1, CENPO, DYNC2H1, SUOX, TIMP2, HSD17B12, UBA7, EXO1, IL16, AKAP4, SEPTIN2, GEMIN8, NT5C2, UBR5, KEAP1, MCFD2, TACSTD2, ZGPAT, DHX16, GTF2A1, PIGO, GNAO1,
PDE4DIP, AKAP9, LGALS8, GNG7, ADH5, POLR3E, SDHAF3, STIM1, CAPZA2, ASMTL, CEACAM1, NIP7, DDB2, AFP, GSK3B, RHOT1, SMC6, DPP8, XYLB, PPP1R1B, DSCC1, ELAPOR1, DHRS1, RABGGTB, MAPK6,
PUS7L, RPS6, PLEKHA5, SH3BP1, BCAT1, STEAP2, S100A14, HDAC9, PUF60, TUBGCP4, CCDC106, LAMP1, DIABLO, HLA-DRA
